Organism: Canis lupus familiaris
Source: Gene Ontology annotations
Aspect: biological process
Evidence codes: IEA electronic annotation

Genes annotated directly (1):
- MBTPS2 (membrane bound transcription factor peptidase, site 2): involved in, IEA

Further genes annotated to more specific terms (8):
PHOSPHO1, CCDC154, XYLT1, ADAMTS12, SEMA4D, ADAMTS7, PLXNB1, RYR1

GO term: bone maturation
A developmental process, independent of morphogenetic (shape) change, that is required for bone to attain its fully functional state.
Identifier: GO:0070977
Parent terms: is a animal organ maturation; part of bone development
Child terms with annotated genes: ossification involved in bone maturation (8)
